microRNA set: regulation of synapse structural plasticity (GO:0051823)
Species: Homo sapiens
Database: miEAA, GO Annotations indirect mature

microRNAs (1):
hsa-miR-186-5p
